Transcription factor: ZNF587 (zinc finger protein 587)
Species: Homo sapiens
Database: ChEA3 tissue library, cervix
Content: genes co-expressed with the factor in samples of this tissue

Co-expressed genes (300):
ZNF37A, SENP5, GK5, ZNF121, FAM227A, ODF2L, ZNF207, S100PBP, SLC60A2, MPHOSPH9, DCAF16, ZNF714, ZSCAN30, ZNF791, XRCC2, RBSN, UBN2, ZNF37BP, METTL8, ZNF8, MTX3, ZNF789, ECHDC2, NKTR, SCAI,
CEP95, PURB, RPL32P3, ZNF621, N4BP2L2, TRAF5, CCDC144BP, KHDC4, PEX26, SYT15, RNPC3, POLG2, FBXL2, NUP42, FBXO22, CATSPER2, MRPL42, GFOD1, MAVS, ZNF562, SHPRH, ATAD5, MDM4, ZNF655, ZNF594,
ZYG11A, PTAR1, EPM2AIP1, ZGRF1, ZNF326, CCDC150, LUC7L3, ANGEL2, TRAPPC2, TYW5, DDX17, ZBTB25, NHLRC2, RP11-619A10.1, L2HGDH, USP45, RP11-631M21.7, ZNF451, PDE7A, ZNF17, DFFA, IRAK1BP1, LUC7L, RBM12B, ZMYM6,
DGKH, MAT2A, FARP1, USP33, ALG9, RNF115, POTEI, UBAP1L, HAUS3, PRP4K, SFXN2, ARL17A, PHC3, RGPD8, MED28, SLC35A3, PLA2G12A, TFDP2, DGKE, CELF1, TRIM52, ZBTB37, CCDC54, CCDC125, AGO3,
NUFIP2, AHSA2P, FLVCR1, PTCD2, MYLK3, AC008072.1, BRWD1, ZNF107, ZNF519, ZNF587B, ZRANB2, SUGP2, CLHC1, PNISR, PCDHA4, AL354822.1, ASTN2, NEU3, GTF2H2, CEP295, MON2, MBTD1, ELK4, ZNF670-ZNF695, MSI2,
ZNF558, ATP9B, ZRANB3, AC024560.3, TTC21B, ZNF431, SEC22C, SLC16A4, KLRD1, PTGR2, ZNF460, REV3L, ALG11, ZNF623, PFN1P2, VHL, FNBP4, FSD2, PRR14L, KPNA5, POTEF, EFHC1, KANSL1L, SMYD4, NOPCHAP1,
ZNF252P, ARGLU1, ACADSB, ZNF589, HTN1, ABI2, AKAP5, RP11-266L9.3, PANK3, ZFP62, KIAA1328, ZNF266, TOR1AIP2, ZC3H8, ZNF852, ATM, CCT6A3P, NEDD4, SFT2D2, SRSF11, ASB3, RBM6, NEK4, RP11-474D14.2, NDUFAF7,
ZFC3H1, RP11-455G16.1, DENND11, PARP15, RBM26, RP11-1070B7.3, ATP6AP1L, YIPF4, CTC-360J11.4, ZNF445, GSG1, DMXL1, ADGB, ATXN1, RPAIN, ANKRD10, LINC02210, PTCD3, RPAP2, GEN1, FBXO43, UBE2G2, SS18L1, TTL, TOP6BL,
MCM8, RBM25, IRGQ, ZC3H11A, NR2C2, OTUD3, SEPTIN14, TUT4, CSPP1, MRPS25, CHML, DCUN1D4, WDR11, RP11-673D15.9, FAM241A, CEP43, ZNF556, PLEKHA1, MTBP, METTL2B, PAXBP1, ACSM2B, CARF, AC013267.1, CYSLTR1,
USP32P2, PNN, CREBZF, FNBP1P1, RABGGTB, SMAD2, TCTN1, MRE11, MTRFR, HPS4, RGPD6, UBXN7, LRCH3, ATP5F1AP10, CAPRIN2, FSIP2, GGTA2P, INPP5B, NUDT13, LOC102724594, RBM5, HINFP, RPP14, SULT1B1, STAG3L2,
SENP6, CLN5, HNRNPU, RP11-288H12.3, KLHL31, WDFY2, SLC25A16, SLC2A11, FRA10AC1, STPG1, RSRP1, SETD5, ZNF552, RP11-480G7.2, POLH, FRK, DDHD1, CLCC1, ZNF264, MIPOL1, SLC5A3, SLC25A27, USP34, CCDC66, TAF1D,
RBM28, WDPCP, HELB, KITLG, ADAT2, PDE6A, ORC6, KIAA1958, HNRNPH1, ZSCAN12, EXOSC6, EXPH5, ZMYM2, XPNPEP3, ASH1L, MTERF2, SAGE1, CACUL1, RP11-123N4.4, QTRT2, SHISA9, ARL17B, PUS7L, RNF169, EDDM3B
